Disease: Andersen-Tawil syndrome
Species: Rattus norvegicus
Database: Rat Genome Database disease ontology annotations
Description: A long QT syndrome that has material basis in autosomal dominant inheritance of a mutation in the KCNJ2 gene which disrupts the rhythm of the heart's lower chambers (ventricular arrhythmia) and results in an unusually small lower jaw (micrognathia), low-set ears, and an abnormal curvature of the fingers called clinodactyly.
Identifier: DOID:0050434
Synonyms: Andersen cardiodysrhythmic periodic paralysis; Andersen cardiodysrythmic periodic paralysis; Andersen syndrome; ATS; long QT syndrome 7; LQT7
Parent terms: is a autosomal dominant disease; is a long QT syndrome
Evidence codes: ISO sequence orthology

Genes annotated directly (1):
- Kcnj2 (potassium inwardly-rectifying channel, subfamily J, member 2): ISO from OMIM; ISO from ClinVar PMID:10206975; ISO from ClinVar PMID:11371347; 1 more
